Organism: Homo sapiens
Source: Harmonizome dataset GWASdb SNP-Phenotype Associations
Set type: phenotype
Association: gene-phenotype associations by manual GWAS curation
Measurement: genetic association by data aggregation from genome-wide association and other genetic association studies

Genes (7):
- WNT16 (Wnt family member 16)
- FAM3C (FAM3 metabolism regulating signaling molecule C)
- CPED1 (cadherin like and PC-esterase domain containing 1)
- GNL3 (G protein nucleolar 3)
- GPCPD1 (glycerophosphocholine phosphodiesterase 1)
- LOC100128714
- FTO (FTO alpha-ketoglutarate dependent dioxygenase)

Gene list: abnormality of the cerebral cortex
An abnormality of the cerebral cortex. (Human Phenotype Ontology, HP_0002538)
Link: http://jjwanglab.org/gwasdb/gwasdb2/gwasdb2/go_trait/HP:0002538
